Epinastine
Homo sapiens, Harmonizome dataset DrugBank Drug Targets

A benzazepine that is 6,11-dihydro-5H-dibenzo[b,e]azepine in which the azepine ring is fused to the e side of 4,5-dihydro-1H-imidazol-2-amine. (Chemical Entities of Biological Interest Ontology, CHEBI_51032)

Link: http://www.drugbank.ca/drugs/DB00751
Set type: drug
Association: protein-drug associations by manual literature curation
Measurement: association by literature curation

Genes (7):
ADRA1A ADRA2A CYP2B6 HRH1 HRH2 HTR2A HTR7
